# steroid 21-monooxygenase activity

Organism: Homo sapiens
Source: Gene Ontology annotations
Aspect: molecular function
Evidence codes: IBA biological aspect of ancestor; IEA electronic annotation; TAS traceable author statement

Catalysis of the reaction: A C(21) steroid + [reduced NADPH--hemoprotein reductase] + O2 = a 21-hydroxy-C(21)-steroid + [oxidized NADPH--hemoprotein reductase] + H2O.

Genes annotated directly (1):
- CYP21A2 (cytochrome P450 family 21 subfamily A member 2): enables, TAS; IEA; IBA

Identifier: GO:0004509
Synonyms: steroid 21-hydroxylase activity
Parent terms: is a steroid hydroxylase activity; is a oxidoreductase activity, acting on paired donors, with incorporation or reduction of molecular oxygen, reduced flavin or flavoprotein as one donor, and incorporation of one atom of oxygen
Child terms with annotated genes: 17-hydroxyprogesterone 21-hydroxylase activity (1); progesterone 21-hydroxylase activity (1)
